# chr4p12

Organism: Homo sapiens
Source: MSigDB 2026.2.Hs, positional gene sets

Ensembl 116 genes in cytogenetic band chr4p12

Members (28):
- COX7B2 (cytochrome c oxidase subunit 7B2)
- GNPDA2 (glucosamine-6-phosphate deaminase 2)
- PRDX4P1 (peroxiredoxin 4 pseudogene 1)
- GABRG1 (gamma-aminobutyric acid type A receptor subunit gamma1)
- RN7SKP199 (RN7SK pseudogene 199)
- COMMD8-DT (COMMD8 divergent transcript)
- RPL15P7 (ribosomal protein L15 pseudogene 7)
- TXK (TXK tyrosine kinase)
- COMMD8 (COMM domain containing 8)
- GUF1 (GTP binding elongation factor GUF1)
- CNGA1 (cyclic nucleotide gated channel subunit alpha 1)
- RAC1P2 (Rac family small GTPase 1 pseudogene 2)
- GABRA2 (gamma-aminobutyric acid type A receptor subunit alpha2)
- RNU6-931P (RNA, U6 small nuclear 931, pseudogene)
- NFXL1 (nuclear transcription factor, X-box binding like 1)
- CORIN-AS1 (CORIN and NFXL1 antisense RNA 1)
- ENSG00000295039
- GABRA4 (gamma-aminobutyric acid type A receptor subunit alpha4)
- NIPAL1 (NIPA like domain containing 1)
- YIPF7 (Yip1 domain family member 7)
- GABRB1 (gamma-aminobutyric acid type A receptor subunit beta1)
- THAP12P9 (THAP domain containing 12 pseudogene 9)
- RPL21P52 (ribosomal protein L21 pseudogene 52)
- ATP10D (ATPase phospholipid transporting 10D (putative))
- RNU6-412P (RNA, U6 small nuclear 412, pseudogene)
- CORIN (corin, serine peptidase)
- MIR8053 (microRNA 8053)
- RNU6-838P (RNA, U6 small nuclear 838, pseudogene)

Exact source: Ensembl 116 human gene annotation on the GRCh38.p14 reference chromosomes only.
